GOBP_ANDROGEN_RECEPTOR_SIGNALING_PATHWAY
Mus musculus, MSigDB 2026.2.Mm, GO biological process

androgen receptor signaling pathway

Exact source: GO:0030521

Members (49):
Pias2 Rnf6 Ep300 Zmiz1 Ncor1 Foxh1 Ar Rwdd1 Pten Park7 Tcf7l2 Tcf21 Esr2 Kdm5d Kdm4c Ube3a Thap11 Smarca4 Sfrp1 Sirt1 Cst11 Nkx3-1 Rnf14 Safb2 Dab2
Kdm3a Hdac1 Ddx5 Scgb2a2 Nodal Tmf1 Zbtb7a Fkbp4 Daxx Igf1 Phb1 Rhoa Foxp1 Usp26 Ncor2 AA986860 Psmc3ip Dnaja1 Ddx17 Trim68 Shq1 Zdhhc7 Heyl Prmt2
